Organism: Xenopus laevis
Source: Alliance of Genome Resources disease annotations
Evidence codes: IEA electronic annotation

Associated genes (1):
- tmem126a.L (transmembrane protein 126A L homeolog): implicated via orthology, IEA based on TMEM126A (Hsa)

Disease: optic atrophy 7
An optic atrophy characterized by juvenile onset, severe bilateral deficiency in visual acuity, optic disc pallor, and central scotoma that has material basis in homozygous or compound heterozygous mutation in the TMEM126A gene on chromosome 11q14.1.
Identifier: DOID:0111437
Synonyms: AUTOSOMAL RECESSIVE OPTIC ATROPHY, OPA7 TYPE; OPA7; optic atrophy 7 with or without auditory neuropathy; TMEM126A-RELATED DISORDERS
Parent terms: is a autosomal recessive disease; is a Hereditary Optic Atrophies
